# PD002216

Organism: Homo sapiens
Source: Probes & Drugs

Targets (10):
- ALDH1A1 (aldehyde dehydrogenase 1 family member A1): biochemical pActivity 5.02
- ALOX15 (arachidonate 15-lipoxygenase): biochemical pActivity 5.4
- FBXO3 (F-box protein 3): biochemical pActivity 4.8
- FFP: biochemical pActivity 4.3
- HPGD (15-hydroxyprostaglandin dehydrogenase): biochemical pActivity 4.65
- HSD17B10 (hydroxysteroid 17-beta dehydrogenase 10): biochemical pActivity 4.5
- KDM4E (lysine demethylase 4E): biochemical pActivity 4.85
- MAPT (microtubule associated protein tau): biochemical pActivity 4.55
- RECQL (RecQ like helicase): biochemical pActivity 5.25
- REP: biochemical pActivity 5.05
